Organism: Homo sapiens
Source: miEAA, miRPathDB Reactome mature

microRNAs (81):
hsa-miR-130b-3p, hsa-miR-125b-5p, hsa-miR-135a-5p, hsa-miR-1825, hsa-miR-145-5p, hsa-miR-98-5p, hsa-miR-6732-5p, hsa-miR-302d-5p, hsa-miR-590-5p, hsa-miR-519d-3p, hsa-miR-125a-5p, hsa-miR-218-5p, hsa-miR-3666, hsa-let-7a-5p, hsa-miR-34c-5p, hsa-miR-365a-3p, hsa-miR-454-3p, hsa-miR-106a-5p, hsa-miR-152-3p, hsa-miR-3152-3p, hsa-let-7b-5p, hsa-miR-195-5p, hsa-miR-892b, hsa-miR-449a, hsa-miR-301a-3p,
hsa-miR-34b-5p, hsa-miR-206, hsa-miR-758-5p, hsa-miR-541-5p, hsa-miR-378a-3p, hsa-miR-6765-5p, hsa-miR-29a-3p, hsa-miR-548v, hsa-miR-216b-5p, hsa-miR-205-5p, hsa-miR-193a-3p, hsa-miR-17-5p, hsa-miR-34a-5p, hsa-miR-6805-5p, hsa-miR-222-3p, hsa-miR-615-3p, hsa-miR-3616-3p, hsa-miR-301b-3p, hsa-miR-23b-3p, hsa-miR-34b-3p, hsa-miR-187-5p, hsa-miR-185-5p, hsa-miR-4999-5p, hsa-miR-15b-5p, hsa-miR-4643,
hsa-miR-503-5p, hsa-miR-302b-5p, hsa-miR-653-5p, hsa-miR-651-3p, hsa-miR-497-5p, hsa-let-7a-3p, hsa-miR-22-3p, hsa-miR-20a-5p, hsa-miR-95-3p, hsa-miR-203a-3p, hsa-miR-20b-5p, hsa-miR-4718, hsa-miR-3138, hsa-miR-379-3p, hsa-miR-24-3p, hsa-miR-130a-3p, hsa-miR-708-5p, hsa-miR-203a-5p, hsa-miR-6802-5p, hsa-miR-106b-5p, hsa-miR-221-3p, hsa-miR-4295, hsa-miR-584-5p, hsa-miR-1-5p, hsa-miR-7849-3p,
hsa-miR-425-5p, hsa-miR-3134, hsa-miR-4724-5p, hsa-miR-154-5p, hsa-miR-494-3p, hsa-miR-548b-3p

microRNA set: Cyclin D associated events in G1
